aphagia
Mus musculus (genes given as human orthologs), Harmonizome dataset MPO Gene-Phenotype Associations

failure to eat (Mammalian Phenotype Ontology, MP_0001438)

Link: http://www.informatics.jax.org/searches/Phat.cgi?id=MP:0001438
Set type: phenotype
Association: gene-phenotype associations from phenotyping studies of knockout mice
Measurement: association by various assays depending on phenotype

Genes (96):
ACAN, ALX1, ASCL1, ATF5, ATG5, BCL11B, BCLAF1, CASR, CDKN1C, CEBPA, CERS3, CFTR, CRLF1, CYP1A2, DACH1, DERL2, DHCR7, DHRS3, DLG1, DLX5, DMBX1, DMTF1, DYNC1H1, EN1, ERRFI1,
ESRRG, EVC, FGFR3, FOXD1, GAD1, GBA1, GNAS, GNE, GRB2, GRID2, GRIN1, GRIN2B, GSC, GSX2, HAP1, HAX1, HOXA2, HOXC4, ITGB4, JPH1, KLF7, KRT5, LAMC2, LGI1, LGR5,
MAGEL2, MMUT, MNT, MSX1, NEURL1, NTN1, OLIG2, PCCA, PCK1, PEG3, PEX13, PEX2, PIP5K1C, PKDCC, POU4F1, PRRX1, PRX, PSIP1, RFX6, RLN1, ROBO1, RUNX1T1, SAFB, SCN2A, SH2D3C,
SLC18A2, SLC23A1, SLC27A4, SLC4A2, SLC6A9, SNRPN, SOCS7, ST14, SYNE1, TBR1, TCF15, TCF7L2, TGFB3, TGM1, TLX3, TOR1A, TSHZ1, UNC13A, UNC79, USF2, ZMPSTE24
